# Polycomb repressive complex 2, pcl variant (PRC2)

Organism: Drosophila melanogaster
Source: FlyBase gene groups

Members (5):
- Caf1-55 (Chromatin assembly factor 1, p55 subunit)
- E(z) (Enhancer of zeste)
- esc (extra sexcombs)
- Pcl (Polycomblike)
- Su(z)12 (Su(z)12)

Identifier: FBgg0000280
Parent terms: subgroup of Chromatin modifying complexes (CHR-MOD-C); subgroup of Polycomb group complexes (PCG-C)
